# Dorsal group (DORS)

Organism: Drosophila melanogaster
Source: FlyBase gene groups

Members (11):
pip, ea, wbl, pll, spz, dl, Tl, gd, ndl, tub, snk

Identifier: FBgg0001054
